NONHSAG025370
Homo sapiens, miEAA, NPInter precursor

microRNAs (5):
- hsa-mir-137
- hsa-mir-148a
- hsa-mir-148b
- hsa-mir-32
- hsa-mir-98
